# neuron projection maintenance (GO:1990535)

Organism: Homo sapiens
Source: miEAA, GO Annotations indirect mature

microRNAs (194):
hsa-let-7a-2-3p, hsa-let-7a-5p, hsa-let-7d-5p, hsa-let-7g-3p, hsa-miR-101-3p, hsa-miR-106a-5p, hsa-miR-106b-5p, hsa-miR-1208, hsa-miR-1229-5p, hsa-miR-1238-3p, hsa-miR-1257, hsa-miR-125b-1-3p, hsa-miR-1260a, hsa-miR-1260b, hsa-miR-1276, hsa-miR-1296-5p, hsa-miR-130a-3p, hsa-miR-130b-3p, hsa-miR-144-3p, hsa-miR-148a-3p, hsa-miR-148b-3p, hsa-miR-155-5p, hsa-miR-15a-5p, hsa-miR-15b-3p, hsa-miR-15b-5p,
hsa-miR-16-5p, hsa-miR-17-5p, hsa-miR-181a-2-3p, hsa-miR-183-5p, hsa-miR-188-3p, hsa-miR-190a-3p, hsa-miR-192-5p, hsa-miR-193b-3p, hsa-miR-195-5p, hsa-miR-196a-5p, hsa-miR-197-5p, hsa-miR-203a-3p, hsa-miR-20a-5p, hsa-miR-20b-5p, hsa-miR-215-5p, hsa-miR-221-5p, hsa-miR-222-3p, hsa-miR-222-5p, hsa-miR-224-3p, hsa-miR-23a-3p, hsa-miR-23b-3p, hsa-miR-25-3p, hsa-miR-26b-5p, hsa-miR-297, hsa-miR-298,
hsa-miR-301a-3p, hsa-miR-301b-3p, hsa-miR-302a-5p, hsa-miR-302b-5p, hsa-miR-302d-5p, hsa-miR-3074-5p, hsa-miR-3117-3p, hsa-miR-3120-3p, hsa-miR-3132, hsa-miR-3156-3p, hsa-miR-3169, hsa-miR-32-5p, hsa-miR-328-3p, hsa-miR-329-3p, hsa-miR-338-3p, hsa-miR-3606-5p, hsa-miR-361-5p, hsa-miR-362-3p, hsa-miR-3620-3p, hsa-miR-3646, hsa-miR-3662, hsa-miR-3666, hsa-miR-3672, hsa-miR-3680-5p, hsa-miR-3688-3p,
hsa-miR-374c-5p, hsa-miR-382-5p, hsa-miR-3908, hsa-miR-3924, hsa-miR-409-3p, hsa-miR-411-5p, hsa-miR-412-3p, hsa-miR-423-3p, hsa-miR-424-3p, hsa-miR-424-5p, hsa-miR-4263, hsa-miR-4267, hsa-miR-4276, hsa-miR-4286, hsa-miR-4295, hsa-miR-4311, hsa-miR-432-5p, hsa-miR-4477a, hsa-miR-4484, hsa-miR-4495, hsa-miR-454-3p, hsa-miR-455-3p, hsa-miR-4671-3p, hsa-miR-4698, hsa-miR-4699-3p,
hsa-miR-4709-3p, hsa-miR-4719, hsa-miR-4722-3p, hsa-miR-4724-5p, hsa-miR-4759, hsa-miR-4768-5p, hsa-miR-4786-5p, hsa-miR-4798-3p, hsa-miR-484, hsa-miR-490-3p, hsa-miR-490-5p, hsa-miR-495-3p, hsa-miR-497-5p, hsa-miR-5000-5p, hsa-miR-5003-3p, hsa-miR-5003-5p, hsa-miR-500a-5p, hsa-miR-5011-5p, hsa-miR-506-5p, hsa-miR-5093, hsa-miR-5094, hsa-miR-5187-3p, hsa-miR-5190, hsa-miR-519a-3p, hsa-miR-519b-3p,
hsa-miR-519c-3p, hsa-miR-519d-3p, hsa-miR-520c-3p, hsa-miR-520g-3p, hsa-miR-520h, hsa-miR-522-3p, hsa-miR-526b-3p, hsa-miR-532-3p, hsa-miR-544a, hsa-miR-545-5p, hsa-miR-548a-3p, hsa-miR-548ad-3p, hsa-miR-548aj-5p, hsa-miR-548ar-3p, hsa-miR-548az-3p, hsa-miR-548e-3p, hsa-miR-548f-3p, hsa-miR-548f-5p, hsa-miR-548g-5p, hsa-miR-548x-5p, hsa-miR-551b-5p, hsa-miR-5582-3p, hsa-miR-5584-5p, hsa-miR-5586-5p, hsa-miR-562,
hsa-miR-567, hsa-miR-5680, hsa-miR-5688, hsa-miR-5696, hsa-miR-576-5p, hsa-miR-579-3p, hsa-miR-583, hsa-miR-605-5p, hsa-miR-6073, hsa-miR-615-3p, hsa-miR-627-3p, hsa-miR-6502-3p, hsa-miR-6504-3p, hsa-miR-655-3p, hsa-miR-664b-3p, hsa-miR-670-3p, hsa-miR-6727-3p, hsa-miR-6747-3p, hsa-miR-6755-3p, hsa-miR-6780a-3p, hsa-miR-6817-3p, hsa-miR-6833-3p, hsa-miR-6838-5p, hsa-miR-6845-3p, hsa-miR-6864-3p,
hsa-miR-6868-5p, hsa-miR-6873-3p, hsa-miR-6881-3p, hsa-miR-7-1-3p, hsa-miR-7-2-3p, hsa-miR-7108-3p, hsa-miR-7110-3p, hsa-miR-7111-3p, hsa-miR-8073, hsa-miR-8083, hsa-miR-8485, hsa-miR-892c-5p, hsa-miR-92a-3p, hsa-miR-92b-3p, hsa-miR-93-5p, hsa-miR-935, hsa-miR-942-5p, hsa-miR-944, hsa-miR-96-5p
